Set: KEGG_CIRCADIAN_RHYTHM_MAMMAL
Species: Homo sapiens
Database: MSigDB 2026.2.Hs, KEGG legacy pathways
Description: Circadian rhythm - mammal
Exact source: hsa04710

Members (13):
BHLHE40 BHLHE41 BMAL1 CLOCK CRY1 CRY2 CSNK1D CSNK1E NPAS2 NR1D1 PER1 PER2 PER3
